microRNA set: GO0009953 dorsal ventral pattern formation
Species: Mus musculus
Database: miEAA, miRWalk GO mature

microRNAs (25):
- mmu-miR-206-3p
- mmu-miR-17-5p
- mmu-miR-9-5p
- mmu-miR-324-3p
- mmu-miR-466h-5p
- mmu-miR-19b-3p
- mmu-let-7b-5p
- mmu-miR-340-5p
- mmu-miR-3960
- mmu-miR-190a-5p
- mmu-miR-26a-5p
- mmu-miR-24-3p
- mmu-miR-149-5p
- mmu-miR-124-3p
- mmu-miR-15a-5p
- mmu-miR-30e-5p
- mmu-miR-7b-5p
- mmu-miR-181a-5p
- mmu-miR-200a-3p
- mmu-miR-125b-5p
- mmu-miR-425-5p
- mmu-miR-326-3p
- mmu-miR-758-3p
- mmu-miR-122-5p
- mmu-miR-324-5p
